NCIH1355_LUNG
Homo sapiens, Harmonizome dataset CCLE Cell Line Proteomics

Lung Adenocarcinoma cell line (Cancer Cell Line Encyclopedia)

Link: https://depmap.org/portal/cell_line/NCIH1355_LUNG
Set type: cell line
Association: gene-cell line associations by differential expression of genes across cell lines
Measurement: protein expression by mass spectrometry

Genes (324):
PITPNC1, CYP2U1, COMMD4, GALNT12, SLC38A9, UQCC2, KRT20, OTUD6B, ALDOC, ITGB6, UBE2L6, RIGI, PLAT, SCLT1, MED19, CLN5, IFT20, RSU1, EMSY, BCL7A, COL1A1, CYB561, TAF7, NAPRT, ALKBH6,
MARK2, NHP2, CMPK2, LUC7L, RNF10, UCHL3, KDM2B, DBR1, MAPK3, CDH3, ENOX1, PLGRKT, TOMM40, AHSA1, TBC1D22A, NABP2, ZCCHC3, SNRNP48, DCLK3, HNRNPD, NEXN, GALNS, HAUS2, AVL9, SELENON,
SF3B1, HOGA1, CCDC71, RRAGA, RNPEP, ATP2A3, TAF3, WASH2P, BACE2, NPM1, PAG1, TRIM28, TMEM68, NOC2L, MSL3, ENPP4, XPO6, CLCN2, GPN3, JOSD1, RGS10, ITGA4, PPP3CC, BICDL2, VDAC3,
EPHA1, STIP1, PYCR1, GOT1, MACROH2A1, MTNAP1, DTD1, POLR3A, NAAA, HSPB1, NCOR1, UBXN7, GSTT2, ESAM, ANTXR1, NADK2, PSMA5, SMC1A, RNF169, RABEPK, ESRP2, TAPBP, DDX56, RPL23A, SLC16A7,
GLUD1, TMEM214, CNTRL, AMOTL1, SLC61A1, GEN1, SEM1, ECI1, NGFR, RPL17, CPA4, TLE4, FCRLA, FAM171A2, GFRA1, SUGP2, ARHGDIA, EEIG2, INTS6, DES, RHOG, AQP3, N4BP2L2, FLII, MLLT10,
SYNC, SHPK, YBX3, CENPH, CYBA, USP15, MARCHF7, LTA4H, ARPP19, SFPQ, LRP12, KPNA2, MAP4K5, COL6A3, TAF6, SLC44A2, AASS, SPTAN1, SEC23IP, ZNF777, TBCEL, FH, SF3A1, ARHGEF12, PDZD11,
RAE1, SDF2, KMT2A, DYRK1A, HLA-C, PHF21A, ZHX2, PIMREG, FGD3, SYMPK, TUBGCP5, RPS8, KSR1, TFAP2C, MX2, RAMAC, CEP128, KRT84, DXO, RAB6A, MOXD1, UPRT, NEK3, EBNA1BP2, TMA7,
NFX1, HUS1, PARD6G, SETD1B, MSH6, CHAF1B, MAPKAP1, PDHB, PPP2R1A, MEAF6, FRAS1, CCT4, HERC1, NELFCD, PIAS1, CUL1, ADIRF, MEN1, CEBPA, COPE, CNOT10, MAP1B, RPS24, TCAF1, FGFR1OP2,
PRR14L, FBP1, OGFR, ASNSD1, MBD1, APBB1IP, POLR1A, VEZF1, PHF20, HTRA1, NBR1, ADK, CDK8, PSMB10, ANKRD28, PPP1R10, GIPC1, NBL1, WDR82, TGFBR1, CASP1, SEPTIN8, MAK16, MPHOSPH6, NPTN,
RUVBL2, RNF145, USF1, ZNF48, ABRAXAS1, EPN2, FBN2, TOM1L1, ITGBL1, S100A4, CDK2AP1, APEX1, NUP153, DBNL, TAF9B, ST13, SH3GL1, GCHFR, SNX5, EIF4ENIF1, ABT1, MAGEC1, HIKESHI, TYK2, RPL31,
PSMC6, EMB, MMP14, AKIRIN2, BORCS7, SLX4, PUM3, RRP12, FIP1L1, STK24, BRD8, RNGTT, CAPZA2, NR2F2, ERICH5, QRICH1, HLA-E, KDM4B, PPID, PPP1R14B, SP140, HMGB1, UBA5, ABLIM2, ERP44,
NUDCD3, RAB3B, AP5B1, NFXL1, MRPS23, ACTR8, PABIR1, PSD3, ZDBF2, THUMPD2, UBE2O, ARFGAP2, TNIP1, AKAP4, DCTN2, MBD3, ROCK2, TPP1, GTPBP10, KRIT1, GALNT10, INSL3, STK32C, ZNF276, PFDN1,
MSTO1, MYL9, HPS5, CTNNBL1, DAB2, URGCP, TBC1D10B, PBLD, DNLZ, CALR, GPATCH8, FBLN1, ACP2, DYNLT1, RCAN1, COMMD9, CRAT, USP4, SF3B3, IPO5, NECAP2, CLIP1, OPLAH, MPHOSPH10
